# 1-alkenylglycerophosphoethanolamine O-acyltransferase activity

Organism: Homo sapiens
Source: Gene Ontology annotations
Aspect: molecular function
Evidence codes: IDA direct assay; IEA electronic annotation

Catalysis of the reaction: 1-alkenylglycerophosphoethanolamine + acyl-CoA = 1-alkenyl-2-acyl-glycerophosphoethanolamine + CoA.

Genes annotated directly (4):
- LPCAT3 (lysophosphatidylcholine acyltransferase 3): enables, IEA
- LPCAT4 (lysophosphatidylcholine acyltransferase 4): enables, IDA PMID:18458083; IEA
- MBOAT1 (membrane bound glycerophospholipid O-acyltransferase 1): enables, IEA
- MBOAT2 (membrane bound glycerophospholipid O-acyltransferase 2): enables, IEA

Identifier: GO:0047166
Parent terms: is a acyltransferase activity, transferring groups other than amino-acyl groups
